positive regulation of mucus secretion
Gallus gallus, Gene Ontology annotations

Any process that activates or increases the frequency, rate or extent of the regulated release of mucus from a cell or a tissue.

Identifier: GO:0070257
Synonyms: positive regulation of mucus production
Parent terms: is a positive regulation of secretion; is a positive regulation of multicellular organismal process; is a regulation of mucus secretion
Regulates: positively regulates mucus secretion
Aspect: biological process
Evidence codes: IEA electronic annotation

Genes annotated directly (1):
- P2RY2 (purinergic receptor P2Y2): involved in, IEA
